# ZNF597 (zinc finger protein 597)

Organism: Homo sapiens
Source: ChEA3 tissue library, muscle
Content: genes co-expressed with the factor in samples of this tissue

Co-expressed genes (300):
PGM3, COQ10B, PDCD10, TMEM167A, SSR1, MAP9, SLC9A7P1, DCAF13, COMMD2, RBM7, ZNF35, PPIL4, GTF2H1, YIPF5, RWDD2A, KIAA1586, TIGAR, RIMOC1, INHBA, SLC31A1, COG6, EVI5, TAX1BP1, METTL4, MAPK1IP1L,
ARPC5, GOLT1B, OSTC, ZNF69, HPS5, SRP54, CTC-359D24.3, ZNF281, ANKRD42, BTBD10, ARL13B, PRRC1, POC5, LCA5, ASCC3, DNAJB14, ANKRD49, POGLUT1, ZBED11, TIMM10B, ZNF610, MAGOHB, RAB5A, ANKRA2, DYNLT3,
SHOC2, MAML2, LUZP1, C8orf48, SDAD1, ATF6, TMCO1, LEO1, SKIL, ZUP1, GSKIP, MBIP, ALG8, SREK1IP1, TXNDC9, ST20, ARF4, CCNC, DERL2, MAGEH1, DDX52, STAM2, USP6NL, MICAL2, SRP19,
LRRFIP1P1, NUCB2, CFAP418, ARFIP1, ORMDL2, EIF5A2, ZNF155, SCFD1, CCDC112, CASP6, TDG, GOLGA7, UFM1, CDKN2B, CISD2, TM9SF2, PAWR, ANXA8L1, JKAMP, CEP170, LEPROTL1, SEC31A, ABI1, CD58, CTTNBP2NL,
IFT74, RAI14, TMEM39A, TVP23B, NAT1, FKBP14, CDH11, ZC2HC1A, TMEM267, PALM2AKAP2, KIF3A, PKIB, TMEM87A, VPS4B, ZDHHC13, PHTF1, RFC1, NRBF2, CMKLR2, MAP1B, KCTD16, ZSCAN12, BLZF1, ATP10D, LZTFL1,
LDAH, RARS2, TARS1, PDCL, ARL6, RPGRIP1L, SS18, DTD2, NECAP1, WWC2, ARL3, ZNF223, CPAP, SIPA1L1, TAF1B, RABIF, TMA16, UBLCP1, ZFP69B, RAB31, SMYD3, TMEM263, KIAA0753, ZCCHC7, TMEM243,
GPATCH2, TASP1, NIFK, EIF3M, GFPT1, NUDT5, ATG12, C5orf15, DNAJC3, GTF2B, CFAP36, EML4, PUM3, SPAG16, UBE2E2, FRG1CP, LSM1, ZNF222, MANEA, FZD6, GNL2, SOCS4, DNAI3, FRG1, SLC30A7,
NOL7, TCEA1, RNF216P1, FNDC3B, PRKACB, STARD3NL, VCAN, FBXO16, CDC123, REST, EXTL2, PLRG1, ZNF354A, DYNLL1, MESD, DCTN6, B4GALT4, DUSP11, PLPP5, GOLGB1, TP53RK, TOPORS, UBE2J1, ZNF468, CEP120,
SAMD15, ATG3, RPS27L, BTF3L4, TRIQK, FANK1, RAB11A, RAB2B, WDR41, TAF9, CETN2, CEP290, ADAM10, KCTD1, HIVEP1, TMED10, GPX8, MINAR1, ENTPD7, SEC61B, YAE1, FERMT2, TTC8, PDZD11, TMEM87B,
RP5-864K19.6, TXNDC12, OSCP1, CCDC82, ERP44, RP11-713H12.2, CDK14, REXO2, RNF4, CSNK1G3, TMEM14A, GPATCH11, ITGAV, AP3B1, XRCC4, RANBP17, SENP1, ZNF184, VEPH1, CDK7, IL1RAP, ADNP2, ARL1, IFT20, SNRPB2,
RSU1, ARL4A, ZNF860, ZNF226, HSPA13, ARFGAP3, SLC25A14, CHMP5, NSUN3, COPB1, GOLGA5, ODR4, BUD31, MSL3B, ZNF670, ERCC8, PRKCI, TCEAL8, DDX47, SGPL1, FERMT1, IQCB1, GNPDA2, ZFR, MED31,
ACTL6A, TENT5A, TMEM41B, RIOK2, AC011043.1, ZNF561, METTL18, IFT25, CTHRC1, MED19, IFT52, NHS, SEC23IP, RARS1, RP11-598P20.3, VPS41, ART4, ARCN1, MYH10, CFAP300, CDH2, ALG5, DZIP1L, BBS12, RP2
